Organism: Mus musculus
Source: MSigDB 2026.2.Mm, GO biological process

Members (15):
- Adtrp (androgen dependent TFPI regulating protein)
- Antxr1 (anthrax toxin receptor 1)
- Chadl (chondroadherin-like)
- Cst3 (cystatin C)
- Dpp4 (dipeptidylpeptidase 4)
- Emilin1 (elastin microfibril interfacer 1)
- Fap (fibroblast activation protein)
- Gdpd2 (glycerophosphodiester phosphodiesterase domain containing 2)
- Notch1 (notch 1)
- Pparg (peroxisome proliferator activated receptor gamma)
- Reck (reversion-inducing-cysteine-rich protein with kazal motifs)
- Tgfbr3 (transforming growth factor, beta receptor III)
- Timp3 (tissue inhibitor of metalloproteinase 3)
- Tnfrsf1a (tumor necrosis factor receptor superfamily, member 1a)
- Tnfrsf1b (tumor necrosis factor receptor superfamily, member 1b)

Gene list: GOBP_NEGATIVE_REGULATION_OF_EXTRACELLULAR_MATRIX_ORGANIZATION
negative regulation of extracellular matrix organization
Exact source: GO:1903054
